Signature: Brain_Bandres05_182genes
Species: Homo sapiens
Database: GeneSigDB
Description: Table3b. Gene expression changes in T98G glioma cells (MGMT+) treated with BCNU during 48h The fold-change was in all genes <-2 or >2.
Tissue: Brain
Study organism: Human
Platform: Clontech_Atlas_13K
Source paper: PMID 15980968, Table3b1

Genes (154):
ACTG2, ACTN1, ADAM15, ADAMTS4, ADCYAP1, ADRA1B, AKT2, ALAD, ALOX15B, AMH, AQP8, ARPC2, ARTN, ASMTL, ATP1A3, ATP4B, ATP6V0C, B4GALT5, BAIAP2, BAIAP3, BECN1, BICD1, BLK, BMP7, CA6,
CALB2, CD151, CD68, CD79A, CDK8, CDX4, CEACAM3, CEBPB, CHRM4, CHRNB3, CHRNG, CKM, CLTCL1, CNTNAP1, COL9A1, COX6A2, CRABP1, CRAT, CRYBB1, CST5, CTF1, CTNNAL1, CYP19A1, DNASE1L2, DVL1,
EPHX1, EZH2, FBN1, FKBP1A, FOXJ1, FTH1, FTL, FYN, GABRA2, GABRA6, GAMT, GFAP, GHSR, GNRHR, GOLGA2, GOLGA4, GP1BB, GPR25, GPR32, GPR65, GRB7, GRN, GTF2F1, HAGH, HCFC1,
HMGN2, HOXA4, IDS, IER3, IKBKG, INPPL1, INSIG1, INSL3, IRAG2, IRS1, ISLR, ITGA3, ITIH1, KCNH2, KIF5A, KRT17, LAD1, LAMB3, LMX1B, LOXL1, MAD1L1, MAP4K2, MAPK10, MAT1A, MGAT3,
MSR1, MUC2, MVD, MYBPH, MYD88, MYOG, NDUFC1, NPAS1, NRTN, OMP, PAEP, PAX8, PBX2, PCDHGC3, PCOLCE, PCYT1A, PFKFB2, PFKM, PFN1, PIK3R3, POLR2E, PPM1G, PRL, PRM2, PTPN3,
RAD23A, RGR, SFPQ, SGCA, SHMT2, SHOX, SLC10A1, SLC16A2, SLC30A3, SLC6A2, SMARCD1, SMPD2, SNAPC1, SNAPC3, SNRPB2, SPRR2B, SRP14, SRY, STAM, STX1B, TAC1, TCF21, TLE3, TRAF1, TUBB,
TUBG1, UGT8, VGF, YWHAH
